Organism: Homo sapiens
Source: ChEA3 tissue library, prostate
Content: genes co-expressed with the factor in samples of this tissue

Co-expressed genes (300):
USP8, ZNF26, YIPF4, HNRNPA1P54, FOXP1, SSTR2, NEGR1, ZC3H8, PCDHGA10, ZNF397, GPR82, HLA-DQA1, INTS6, FBXL18, PLCE1, FAM221A, KCNJ15, RAD54L2, GDPGP1, ZNF419, LRAT, SHOX, TTC28, MED28, HOOK3,
CNOT6L, NEDD9, KIN, MBD5, CHST12, ZNF506, SLC35E3, SP100, TRIM13, POU5F2, SLC13A5, NPM1P40, PARD6B, DNASE1, MAVS, RP11-38O23.4, ZFP14, ZNF333, BBIP1, TNFSF13B, NABP1, ZNF891, PCDH9, REL, MPV17L,
PLEKHA5, LRCH3, ARID1B, TRMT9B, RP11-325O24.5, ZNF493, YAF2, AP1M1, NCALD, GPR155, LRP2BP, RP4-569D19.5, GTF2IRD2, TCAF2, GK5, NEUROD2, HYKK, SOX11, SLC60A2, ZNF793, ASPA, CRYBB2P1, ABL2, MAGI2, SLITRK4,
SPATA6L, FBXL20, ZNF431, S1PR2, CD47, B4GALNT2, KLF8, PSG2, SINHCAFP3, HEPACAM, CATSPER2, ERVW-1, AGO3, ZNF611, GOLGA2P5, TRIM72, DMAC2L, BICC1, LRRN3, LHFPL5, FAM227A, CDKL5, PCDHA4, PXYLP1, ZNF562,
SKIL, TIGD1, EFCAB13, ZNF233, UBN2, RP11-226E21.4, CCDC125, ZNF382, ZNF66, ZNF660, RPS6KA5, CD226, MDM4, ARL10, ZDHHC15, EFHC1, BMPR1B, DIP2C-AS1, KLRD1, KLHL6, CCDC122, ADH4, RSPH3, CLN5, PCDHGA8,
ZNF8, FAM241A, ALG11, MTO1, CFLAR, SMAD2, ANKLE1, KIR3DX1, FAM184B, ZNF445, BTBD7P1, PHC3, LRRC69, OLA1P3, MTND2P2, ATXN3, FGF13, RGPD5, SLITRK5, TPH2, ARL17B, RP11-307A17.2, ZNF70, EXOSC6, GABPB2,
SLC14A2, IKZF3, NIBAN3, ACOT11, ZNF667, RNF24, WTIP, N4BP2L2, ACTR3C, FAM47E, ZNF37A, GPR22, ADGRE2, ZNF280D, PAPPA, APOL4, HELB, ZNF713, SHPRH, RORA, TLCD2, PDE11A, CACNA1A, SLFN12L, GREM1,
ABCA9, SHROOM4, ITK, MYLK3, PAQR8, LRRC57, TEX9, NOPCHAP1, C5AR2, TTC7B, FLRT2, TAF8, TMEM192, AC073065.3, NPHP3, CNKSR3, BAZ2B, USP49, LCMT2, ZNF814, RPL32P3, MPPED2, REV3L, PDE6A, ADAM32,
MAFF, FAM9C, ALPK1, ABRAXAS1, PTCHD1, PLA2G4C, IGSF6, RAD51D, PPIAL4G, MTRFR, PHACTR1, MYO9A, NPAP1, INO80D, SLC27A5, ZNF587, WDPCP, CA5A, AAK1, RNF150, ICA1L, AL136097.1, ZNF519, PCDHB1, C12orf76,
RIPOR2, PRDM5, UBAP1L, PSMG4, ZNF674, THAP6, AKR1B15, RBM47, SFI1, RPSAP48, HINFP, ABCC9, RBMS3, CLIP1, LPP, ZNF383, ABCA6, ANKS4B, POC1B, KANSL1L, TMC2, TBCK, CCDC30, OPHN1, CYB5R5,
ACSM2A, GYG2P1, CARINH, AP3B2, L3MBTL1, LMOD3, DDHD1, ZC3H11D, SYT15, ZNF37BP, MINDY2, RPAP2, HIF3A, PLEKHA3, MLANA, RP11-455G16.1, TNRC6B, RP11-308D16.2, ZBTB25, CTD-2554C21.2, CEP43, ZBTB20, CDKL1, DNMT3A, CSPG4P12,
SPDYE16, CNNM2, GPLD1, C2orf81, CA5B, C4BPB, CD302, KCNJ3, RP11-10O17.1, DPY19L2P2, INTU, KYNU, POLR2J3, PGBD4, CACNB4, CARD8, ZNF347, ATP6V0A2, TET2, CCDC169, GRK3, TYW5, LRRTM2, NXNL2, HERC2P8

Transcription factor: PPARA (peroxisome proliferator activated receptor alpha)
